Organism: Saccharomyces cerevisiae S288C
Source: Alliance of Genome Resources disease annotations
Evidence codes: IEA electronic annotation

Associated genes (1):
- MAD1 (coiled-coil domain-containing protein MAD1): implicated via orthology, IEA based on MAD1L1 (Hsa)

Disease: mosaic variegated aneuploidy syndrome 7 with inflammation and tumor predisposition
A mosaic variegated aneuploidy syndrome that is characterized by increased susceptibility to benign and malignant neoplasms beginning in early childhood that has material basis in compound heterozygous mutation in the MAD1L1 gene on chromosome 7p22.
Identifier: DOID:0060982
Synonyms: mosaic variegated aneuploidy syndrome 7; MVA7
Parent terms: is a mosaic variegated aneuploidy syndrome; is a Tumor Predisposition Syndrome
